ILKAP (Homo sapiens): relations recorded in curated interaction databases

ILKAP interacts with AASDHPPT (BioGRID) [PMID 35831314]; AATK (IntAct/BioGRID) [PMID 28065597]; ACVR1 (BIND) [PMID 15761153]; BMPR1B (BIND) [PMID 15761153]; BRD4 (BioGRID) [PMID 32416067]; CASQ1 (IntAct/BioGRID) [PMID 28330616]; CBX3 (BioGRID) [PMID 34079125]; CDK9 (BioGRID) [PMID 26344197]; CEP19 (IntAct/BioGRID) [PMID 26638075]; CERK (IntAct/BioGRID) [PMID 26496610]; CFAP298 (IntAct/BioGRID) [PMID 26496610]; CFTR (IntAct) [PMID 36012204]; CHEK1 (BioGRID) [PMID 29371914]; CHEK2 (BioGRID) [PMID 26344197]; CHST15 (IntAct/BioGRID) [PMID 26496610]; CNKSR1 (BioGRID) [PMID 34187934]; CSK (BioGRID) [PMID 26344197]; CUX1 (IntAct/BioGRID) [PMID 28330616]; DARS2 (BioGRID) [PMID 35831314]; DBN1 (IntAct/BioGRID) [PMID 28330616]; DDRGK1 (BioGRID) [PMID 32807901]; DNAJB1 (BioGRID) [PMID 35831314]; EGFR (IntAct/BioGRID) [PMID 28065597]; EPHA2 (IntAct/BioGRID) [PMID 28065597]; EPHA3 (IntAct/BioGRID) [PMID 28065597].
ILKAP interacts with ERBB2 (IntAct/BioGRID) [PMID 28065597]; ERBB3 (IntAct/BioGRID) [PMID 28065597]; ERBB4 (IntAct/BioGRID) [PMID 28065597]; FBH1 (IntAct/BioGRID) [PMID 26496610]; FBXO7 (BioGRID) [PMID 27503909]; FGFR3 (BioGRID) [PMID 26344197]; GSK3B (BioGRID) [PMID 26344197]; H2BC10 (BioGRID) [PMID 34079125]; H2BC4 (BioGRID) [PMID 34079125]; H2BC6 (BioGRID) [PMID 34079125]; H2BC7 (BioGRID) [PMID 34079125]; H2BC8 (BioGRID) [PMID 34079125]; H3-3A (BioGRID) [PMID 36089195]; H3-3B (BioGRID) [PMID 36089195]; HGS (BioGRID) [PMID 19019082]; HMGA2 (BioGRID) [PMID 36835656]; HSPA1A (BioGRID) [PMID 32687490]; HSPA1B (BioGRID) [PMID 32687490]; HSPA7 (BioGRID) [PMID 32687490]; IGF1R (IntAct/BioGRID) [PMID 28065597]; ILK (IntAct/BioGRID/HPRD) [PMID 11331582]; ITPA (BioGRID) [PMID 35831314]; JUN (IntAct) [PMID 25609649]; KDR (IntAct/BioGRID) [PMID 28065597]; KIT (IntAct/BioGRID) [PMID 28065597].
ILKAP interacts with LMNA (BioGRID) [PMID 32344865]; LMTK2 (IntAct/BioGRID) [PMID 28065597]; LTN1 (IntAct/BioGRID) [PMID 26496610]; LUM (BioGRID) [PMID 33961781]; MAEL (BioGRID) [PMID 29371914]; MAP2K7 (BioGRID) [PMID 26344197]; MAPK1 (BioGRID) [PMID 26344197]; MAPK14 (BioGRID) [PMID 29371914]; MAPK3 (BioGRID) [PMID 26344197]; MATR3 (IntAct/BioGRID) [PMID 30021884]; METTL14 (BioGRID) [PMID 36597993]; MKI67 (BioGRID) [PMID 35831314]; MUSK (IntAct/BioGRID) [PMID 28065597]; MYO1B (IntAct/BioGRID) [PMID 28330616]; MYO1C (IntAct/BioGRID) [PMID 28330616]; NAA40 (BioGRID) [PMID 33916271]; NAMPT (BioGRID) [PMID 35831314]; NDUFS6 (IntAct/BioGRID) [PMID 28514442, 33961781]; NLN (BioGRID) [PMID 35831314]; OGT (BioGRID) [PMID 32994395]; OTUB1 (IntAct/BioGRID) [PMID 26752685]; PAK1 (BioGRID) [PMID 26344197]; PAK2 (BioGRID) [PMID 26344197]; PARP1 (BioGRID) [PMID 34079125]; PDK1 (IntAct/BioGRID) [PMID 26496610].
ILKAP interacts with PML (BioGRID) [PMID 34795231]; PPID (BioGRID) [PMID 35831314]; PPM1G (IntAct/BioGRID) [PMID 28330616]; PRKN (BioGRID) [PMID 35256949]; PRPF3 (IntAct/BioGRID) [PMID 27880917]; PRPF4 (IntAct/BioGRID) [PMID 27880917]; PTK7 (IntAct/BioGRID) [PMID 28065597]; PTPRB (IntAct) [PMID 28330616]; PTPRE (BioGRID) [PMID 28330616]; PTPRH (IntAct/BioGRID) [PMID 28330616]; RAB14 (BioGRID) [PMID 35831314]; RNH1 (BioGRID) [PMID 33961781]; ROR1 (IntAct/BioGRID) [PMID 28065597]; ROR2 (IntAct/BioGRID) [PMID 28065597]; RPS11 (IntAct/BioGRID) [PMID 28330616]; RPS6KA1 (BioGRID) [PMID 26344197]; RPS6KA3 (BioGRID) [PMID 29371914]; SDC3 (BioGRID) [PMID 28330616]; SF1 (BioGRID) [PMID 35831314]; SMAD4 (BIND/BioGRID) [PMID 15761153, 26344197, 33961781]; SNRNP27 (IntAct/BioGRID) [PMID 28514442, 33961781]; SPRED1 (IntAct) [PMID 32814053]; STAT5A (IntAct/BioGRID) [PMID 26496610]; STK38 (BioGRID) [PMID 35831314]; TAF4B (IntAct/BioGRID) [PMID 28330616].
ILKAP interacts with TEK (IntAct/BioGRID) [PMID 28065597]; TGFBR1 (BIND) [PMID 15761153]; TIPARP (BioGRID) [PMID 35439318]; TPM4 (IntAct/BioGRID) [PMID 28330616]; TRIM25 (BioGRID) [PMID 29117863]; TRIM28 (BioGRID) [PMID 29955894]; TRIM67 (BioGRID) [PMID 36215168]; UFL1 (BioGRID) [PMID 32807901]; ZRANB1 (BioGRID) [PMID 35944360].